Organism: Schizosaccharomyces pombe
Source: PomBase single-locus phenotype annotations

Genes whose perturbation gives this phenotype (3):
- cdc2 (cyclin-dependent protein kinase Cdk1/Cdc2): cdc2+ (wild_type, Overexpression, microscopy) PMID:8437586; cdc2-Y15F (amino_acid_mutation, Not assayed or wild type, microscopy) PMID:2682257
- rad3 (ATR checkpoint kinase Rad3): rad3delta (deletion, microscopy) PMID:37200372
- rna14 (cleavage and polyadenylation specificity factor complex subunit Rna14): rna14-393 (amino_acid_mutation, Not assayed or wild type, microscopy) PMID:33823662

Phenotype: cut, small cell
An inviable phenotype in which a cell enters mitosis when smaller than wild type, and then septates to give rise to a cut phenotype. In a cut phenotype, a cell undergoes septation despite abnormal mitosis such that the septum physically divides the nucleus into two parts.
Identifier: FYPO:0001052
Synonyms: cut following advanced onset of mitosis; cut, small cell during vegetative growth; septation following abnormal nuclear division, small cell; small cut cell
Parent terms: is a inviable small vegetative cell; is a cut with abnormal chromosome segregation
